Organism: Homo sapiens
Source: Harmonizome dataset COMPARTMENTS Text-mining Protein Localization Evidence Scores
Set type: cellular component
Association: protein-cellular component associations from automated text-mining of biomedical literature
Measurement: association by text-mining

Genes (16):
- SEC13 (SEC13 homolog, nuclear pore and COPII component)
- SEC31B (SEC31 homolog B, COPII component)
- SEC24B (SEC24 homolog B, COPII component)
- SEC24A (SEC24 homolog A, COPII component)
- NUP107 (nucleoporin 107)
- SEC31A (SEC31 homolog A, COPII component)
- SEH1L (SEH1 like nucleoporin)
- SEC24C (SEC24 homolog C, COPII component)
- NUP85 (nucleoporin 85)
- SEC24D (SEC24 homolog D, COPII component)
- PREB (prolactin regulatory element binding)
- ACE (angiotensin I converting enzyme)
- HLA-DMA (major histocompatibility complex, class II, DM alpha)
- CD59 (CD59 molecule (CD59 blood group))
- ARF1 (ARF GTPase 1)
- RHO (rhodopsin)

Set: er to golgi transport vesicle membrane
The lipid bilayer surrounding a vesicle transporting substances from the endoplasmic reticulum to the Golgi. (Gene Ontology, GO_0012507)
